Organism: Homo sapiens
Source: GenCC gene-disease validity submissions

Genes (2):
- PEX6 (peroxisomal biogenesis factor 6): supportive (autosomal recessive, Orphanet) PMID:26387595
- PEX1 (peroxisomal biogenesis factor 1): supportive (autosomal recessive, Orphanet) PMID:26387595

Disease: Heimler syndrome
Identifier: MONDO:0100229
